# MERRF Syndrome

Organism: Homo sapiens
Source: Comparative Toxicogenomics Database

Marker or mechanism genes (10):
- MT-TL1 (mitochondrially encoded tRNA leucine 1 (UUA/G)): OMIM 545000
- MT-TS2 (mitochondrially encoded tRNA serine 2 (AGU/C)): OMIM 545000
- MT-TI (mitochondrially encoded tRNA isoleucine): OMIM 545000
- IL1A (interleukin 1 alpha): PMID 7979221
- MT-TF (mitochondrially encoded tRNA phenylalanine): OMIM 545000
- IL1B (interleukin 1 beta): PMID 7979221
- MT-TH (mitochondrially encoded tRNA histidine): OMIM 545000
- MT-TK (mitochondrially encoded tRNA lysine): OMIM 545000
- MT-TS1 (mitochondrially encoded tRNA serine 1 (UCN)): OMIM 545000
- MT-TP (mitochondrially encoded tRNA proline): OMIM 545000

Identifier: MESH:D017243
